GO term: single fertilization
Species: Danio rerio
Database: Gene Ontology annotations
Description: The union of male and female gametes to form a zygote.
Identifier: GO:0007338
Parent terms: is a fertilization
Child terms with annotated genes: fusion of sperm to egg plasma membrane involved in single fertilization (3); egg activation (7); pronuclear fusion (2); sperm-egg recognition (14); pronuclear migration (1)
Aspect: biological process
Evidence codes: IBA biological aspect of ancestor; IDA direct assay

Genes annotated directly (1):
- bncr (bouncer): involved in, IDA PMID:30190407

Genes annotated directly: involved in, IBA (6):
- ccdc136b (coiled-coil domain containing 136b)
- cecr2 (CECR2 histone acetyl-lysine reader)
- slmapb (sarcolemma associated protein b)
- trpc2a (transient receptor potential cation channel subfamily C member 2a)
- trpc3 (transient receptor potential cation channel, subfamily C, member 3)
- trpc6b (transient receptor potential cation channel, subfamily C, member 6b)

Further genes annotated to more specific terms (17):
- slc39a9 (solute carrier family 39 member 9)
- spaca6 (sperm acrosome associated 6)
- si:zfos-1505d6.3 (si:zfos-1505d6.3)
- zp2.5 (zona pellucida glycoprotein 2, tandem duplicate 5)
- zp3.1 (zona pellucida glycoprotein 3, tandem duplicate 1)
- izumo1 (izumo sperm-egg fusion 1)
- dchs1b (dachsous cadherin-related 1b)
- bmb (brambleberry)
- irag2 (inositol 1,4,5-triphosphate receptor associated 2)
- zp3c (zona pellucida glycoprotein 3c)
- zp2.6 (zona pellucida glycoprotein 2, tandem duplicate 6)
- zp2.1 (zona pellucida glycoprotein 2, tandem duplicate 1)
- zp3a.1 (zona pellucida glycoprotein 3a, tandem duplicate 1)
- zp3.2 (zona pellucida glycoprotein 3, tandem duplicate 2)
- tmem81 (transmembrane protein 81)
- zp3d.2 (zona pellucida glycoprotein 3d tandem duplicate 2)
- zp2.3 (zona pellucida glycoprotein 2, tandem duplicate 3)
